Set: GNG4
Species: Homo sapiens
Database: Harmonizome dataset Pathway Commons Protein-Protein Interactions
Description: guanine nucleotide binding protein (G protein), gamma 4.  (NCBI Entrez Gene Database, 2786)
Link: http://www.ncbi.nlm.nih.gov/gene/2786
Set type: interacting protein
Association: protein-protein associations from low-throughput or high-throughput protein-protein interaction data
Measurement: association by data aggregation

Genes (197):
ABI1, ABI2, ADCY2, ADCY5, ADCY6, ADRA2A, ADRA2C, AKT1, AKT2, AKT3, BAIAP2, BCR, BRK1, BTK, CACNA1A, CACNA1B, CACNA1C, CACNA1D, CACNA1E, CACNA1G, CACNA2D2, CACNB2, CACNB3, CD247, CD28,
CD3G, CD80, CD86, CEP43, CNTRL, CPSF6, CUX1, CYFIP2, FCGR1A, FCGR2A, FCGR3A, FGF1, FGF10, FGF16, FGF17, FGF18, FGF19, FGF2, FGF20, FGF22, FGF23, FGF3, FGF4, FGF5, FGF6,
FGF7, FGF8, FGF9, FGFR1, FGFR1OP2, FGFR2, FGFR3, FGFR4, FYN, FZD1, FZD10, FZD2, FZD3, FZD4, FZD5, FZD6, FZD7, FZD8, FZD9, GAB1, GAB2, GARNL3, GCG, GCGR, GNB1,
GNB2, GNB3, GNB4, GNB5, GNG10, GNG11, GNG12, GNG13, GNG2, GNG3, GNG5, GNG7, GNG8, GNGT1, GNGT2, GPSM1, GPSM2, GRAP2, GRB2, GRK1, GRK2, GRK3, GRK4, GRK5, GRK6,
GRK7, IGHG1, IGHG2, IGHG3, IGHG4, IGKC, IGKV1-5, IGKV4-1, IGLC1, IGLC2, IGLC3, IGLC6, ITK, ITPR1, ITPR2, ITPR3, KCNJ3, KCNJ5, KCNJ6, KCNJ9, KL, KLB, LAT, LAT2, LCK,
LCP2, LRP5, LRP6, LRRFIP1, MYO18A, NCKAP1, NME2, OPN1LW, OPN1MW, OPN1SW, OPN3, OPN5, PDC, PDPK1, PIK3CA, PIK3CB, PIK3CD, PIK3CG, PLCB1, PLCB2, PLCB3, PLCB4, PLCG1, PLCG2, PTK2B,
RAC1, RAF1, RAP1GAP, RGR, RHO, RHOA, RRH, SHC1, SNAP23, SNAP25, SNAP29, SOS1, STX3, SYK, TEC, TRIM24, TXK, VAMP1, VAMP2, VAMP3, VAMP8, VAV1, VAV2, VAV3, WASF1,
WASF2, WASF3, WNT1, WNT10A, WNT10B, WNT11, WNT16, WNT2, WNT2B, WNT3, WNT3A, WNT4, WNT5A, WNT5B, WNT6, WNT7A, WNT7B, WNT8A, WNT8B, WNT9A, WNT9B, ZMYM2
